Organism: Saccharomyces cerevisiae S288C
Source: Saccharomyces Genome Database phenotype annotations

Genes whose perturbation gives this phenotype (2):
- AAC1 (ADP/ATP carrier protein AAC1): null, classical genetics PMID:2844786
- COQ11 (ubiquinone biosynthesis protein COQ11): null, classical genetics, nonfermentable carbon source PMID:25631044

Phenotype: respiratory growth: normal (glycerol)
Parent terms: is a respiratory growth: normal
